Organism: Homo sapiens
Source: ScType database
Tissue: Immune_plus

Expressed markers (31):
SHISA5, CD25, CD3G, DAPL1, FOXP3, CD2, TRAC, TNFRSF8, CD8B, CTLA4, IL7R, IL2RA, CD8A, SELL, CD3D, CD247, GZMB, CD27, PTPRC, LCK, CD52, THY1, LTB, GNLY, ITGAM,
CCR6, CD6, TRBC2, CD45RA, CD3E, CCR7

Markers expected to be absent (2):
CCR7 SELL

Cell type: Effector CD8+ T cells, Immune_plus
